carboxylic acid metabolic process
Rattus norvegicus, Gene Ontology annotations

The chemical reactions and pathways involving carboxylic acids, any organic acid containing one or more carboxyl (COOH) groups or anions (COO-).

Identifier: GO:0019752
Synonyms: carboxylic acid metabolism
Parent terms: is a oxoacid metabolic process
Child terms with annotated genes: sulfur amino acid metabolic process (33); N-acetylneuraminate metabolic process (13); arginine metabolic process (15); icosanoid metabolic process (140); aromatic amino acid metabolic process (31); branched-chain amino acid metabolic process (27); arsonoacetate metabolic process (2); L-ascorbic acid metabolic process (13); monocarboxylic acid metabolic process (527); saturated monocarboxylic acid metabolic process (3); carnosine metabolic process (2); dicarboxylic acid metabolic process (91); carboxylic acid biosynthetic process (249); carboxylic acid catabolic process (228); UDP-glucuronate metabolic process (2); uroporphyrinogen III metabolic process (2); tricarboxylic acid metabolic process (15); branched-chain alpha-keto acid decarboxylation to branched-chain acyl-CoA (4); proteinogenic amino acid metabolic process (157); non-proteinogenic amino acid metabolic process (44)
Aspect: biological process
Further genes annotated only to more specific terms: 775
Evidence codes: IDA direct assay

Genes annotated directly (1):
- Mcfd2 (multiple coagulation factor deficiency 2, ER cargo receptor complex subunit): acts upstream of or within, IDA PMID:12832409
